Organism: Homo sapiens
Source: Harmonizome dataset Achilles Cell Line Gene Essentiality Profiles
Set type: cell line
Association: gene-cell line associations by sensitivity of cell line to gene knockdown
Measurement: relative cell proliferation

Increased fitness (233):
SECISBP2L, SLC26A6, AXIN2, SRSF8, VANGL1, DNAJC10, CHRNA4, CXCL6, CHRFAM7A, UBE2D2, CRADD, CX3CR1, CADM3, ATP5F1EP2, OR1B1, RRAGA, CDKN1A, ABCB11, GDPD5, LRFN1, TSPOAP1, CPA6, MOS, GRIN3A, CUTC,
CBFB, DNAH5, BCAP29, PCDHGC3, USP13, ZNF573, ZNF35, XYLT2, EEF1D, PPP6C, EDN1, SLC16A7, URM1, SLC10A5, FOXL1, HES4, FOXD3, P2RY10, POMC, PSMC6, MYL12B, TNFSF12-TNFSF13, CHRNB1, OR51V1, NXF3,
IKZF4, PLOD1, NUB1, TAL1, MS4A2, SP7, CDH13, ZNF835, ACACB, PADI3, EZH2, PCDHB10, ATP8A2, LCN15, DAP, PCDHGA2, GAB1, RETSAT, PAK1IP1, ZKSCAN1, ESM1, GAMT, FLG2, POFUT2, XPOT,
USP9X, IL17RE, COX11, EPHA8, PHB2, HSPA14, PPP4R1, SF3A2, ZNF555, BCL2, RPP40, ATN1, BMP8A, ADSS2, DRD2, HCAR1, HPGDS, COBL, RFC4, GFUS, NRBP1, UBE4B, SATL1, DHH, ZSCAN5A,
LRRFIP1, SLC1A5, TOM1, EID2, NEDD4, GNAQ, P3H1, DIO2, KCNE1, PCDHA11, ROGDI, APC, DCP1A, NIT1, AK2, TRPV2, AKIP1, ABHD2, ITGAM, RERG, RHEB, FXYD7, PRPSAP1, ZCCHC13, FKBP1A,
MYL12A, COX4I1, TGFBR1, SRSF1, PLXND1, KRT3, MRM2, RAB31, ZNF143, CEBPA, GUSBP4, LILRP2, PCDHB4, DLG2, GPR155, TIPRL, RNF145, SLC17A4, RGSL1, SORD, CACNB4, COPS2, LMBR1, RC3H2, FBXO24,
TCF3, BRIP1, TNFSF15, PSMD2, UHMK1, SNX29, MYCN, PIN1P1, SRPRB, TGIF2, PTPRF, H3-4, RABEP1, COTL1, NF1, GREB1, ZC3HAV1, GPR151, HLA-C, CXCL11, ABR, LEP, RPS6KB1, HRH2, DELEC1,
RNASE8, SPINK6, ATP6V1C2, RASA2, FCRL5, ZMIZ1, CEBPD, RAPSN, SRSF7, LSM7, ACOT12, EFNA2, TMEM9, TRIM60, MEX3B, HELLS, SP1, PSKH1, TCN2, CLTA, FAM131B, INA, BIRC6, PAPSS2, CBLL2,
CAPN7, MED12, ARHGDIG, LPAR4, WNT7B, GATM, ITGA3, LHB, SMPDL3B, SLC35E2B, AKAP10, MYB, IL12RB1, RAB33A, PDILT, PDK2, UROD, SLC12A3, ZNF599, TNP1, SLC25A22, RECQL4, RIOK1, CD151, TSSK3,
DDB1, CAMKV, PAQR8, LSAMP, PBX2, ZNF362, ABAT, NEFL

Decreased fitness (228):
IFNA13 HSDL1 TRIM54 MSC PRKG1 ALDH8A1 GRK4 SEC62 LMNB1 ITGAV DYRK1B WNT4 TBC1D8 AMDHD2 TRIM68 ZNF556 F9 TNFRSF10D ULK2 SPNS1 ADIPOR1 LSR PPP1R12A TMEM209 ADPGK
IFNA1 SFXN2 RLF MORC1 SIRT5 ZBTB33 PHKG1 CNNM1 GPSM1 TFB2M ADPRH THRAP3 ZNF83 FOXS1 POFUT4 H3C8 OAT FNDC3B ACTR2 USP1 APOH INHBA SALL1 LPP ITGB1
HOMEZ GPX5 ARHGAP17 PLXNB2 DNAJC8 MSL2 FPR3 PTH2R NME4 TFPI CHEK2P2 SOX7 PCDHB11 ZNF485 GPR32 SLC26A9 SERPINB8 MED20 HLA-DPA1 TCF20 NME3 FCGBP MLH1 CNKSR2 ZSCAN20
NUMB ACTR3 PGM3 PHPT1 INPP5A IL2RB UMODL1 ARHGDIB SSX7 SLC41A1 ZNF766 ENPP2 PLA2G7 GPR119 ZNF737 GJA5 DSTYK THPO CHEK2 MYBL1 EHMT2 ZNF275 HSD11B1L IVNS1ABP SIM2
IL1RN KISS1 CHST10 FAHD1 HAUS1 GPRC5C MNX1 ZBTB16 ADGRL2 SP2 EIF2AK2 EFHB TPTE TXNRD1 PRTN3 FOXP2 SIN3A CD79A DLX1 SHPRH MAP3K2 ZNF529 CPA2 ARPC5 TUFT1
DBN1 SOX5 LRP3 EFNA3 C8G PRKCSH ARL9 RASA1 SSX2B TMEM14A PPRC1 PAK2 UNKL SLC39A1 ZP2 AFF4 SSX2 ZNF92 NUP58 TNFRSF19 ZNF621 HOXA13 SLC15A4 ASH2L GNB1L
TOP2A ARPC2 MSH2 CAMK1G PGF ATP6V1B1 ZNF146 PAICS PRPH2 GRIA4 TMEFF2 CSF1 ZNF253 ZZEF1 KCNJ8 PTDSS2 RBM5 VAPA AKT3 TAAR2 NIN AP4S1 CNGA2 TNFRSF17 HPR
ZNF626 CDO1 CCR10 ANXA1 GABRA3 LBR ZNF140 NRG1 MYL4 WT1 PDCL3 LOC286297 OR5AU1 URI1 HIBCH H2BC3 SLC39A5 ALDH9A1 LIPM CYP4A22 ABHD10 ADCYAP1R1 XBP1 GYS2 RHOG
SLC4A5 SMAD4 IDH2 UBL3 TAF2 TASP1 NFIC FANCD2 TBX4 CHST12 NEIL2 HYOU1 TESMIN NFYB TUSC2 ZNF576 TUBGCP3 PFKFB3 DCX CDH6 ADARB2 BOK PPIL4 COL4A2 EDAR
SRSF4 MMP23A H2AC13

Gene set: KNS60
cell line derived from central_nervous_system (Cancer Cell Line Encyclopedia)
